Set: PMC8046804-41467 2021 22478 MOESM11 ESM.xlsx-Amp AA-TCGA-Unnamed 5 TEAD1
Species: Homo sapiens
Database: Enrichr library Rummagene transcription factors
Study: PMC8046804
Set type: gene sets mined from supplementary tables of open-access papers
Resource: https://rummagene.com/

Genes (10):
ERBB2 GRB7 IKZF3 MIEN1 NEUROD2 PGAP3 PNMT PPP1R1B STARD3 TCAP
